# NKX2-3 (NK2 homeobox 3)

Organism: Homo sapiens
Source: TFLink, small- and large-scale evidence

Targets (482):
NFKBIB, MAP1LC3B2, ACADSB, RECQL, TTC12, ARRDC4, UMAD1, PCM1, FAM3D, TRIP4, VPS52, GAL3ST1, PPP3CA, SETD5, DDX41, TMT1B, CALM1, NBR1, PA2G4, INTS2, INTS4, BBIP1, ZBTB7C, CEP112, NCOR2,
NPHS1, STK36, FYRD1, FYN, BKGD, SERINC1, RCAN3, BOLA1, ARHGEF2, CIMAP1B, NUDT5, ACP2, SPATA1, ACTG1, CDC42SE1, VPS16, TTC39A, LARP7, GTF3C6, HOXB6, CYB5B, EEF2, ATAT1, SDHAF2, SRCAP,
COPZ1, PPP1R11, SCARB2, LRCH4, GRINA, ORC4, HILPDA, UBE2F, C12orf60, POU6F1, ADGRE2, QTRT1, BBX, TMEM8B, BCORL1, TBX3, ASIC1, PCLAF, CALM2, FGD6, NDUFB3, ZRANB3, ITPRIPL1, CAB39L, NBEAL1,
NRDC, CLCN3, DNAJC25-GNG10, ABCC3, RAD52, SLC38A12, CCNB1, MYO15A, WBP11, NRM, MED15, FZD3, ZNF514, NUFIP2, ZFAND2A, PSPH, HSPG2, DUS3L, ARHGEF16, LTBP4, EMC10, RPAIN, SRSF11, ARSA, BTN2A2,
NEK4, RPL15, FAM43A, PTPRF, CEP83, R3HDM1, ZNF107, SEMA5A, MAP2K3, HIF1AN, DGKE, KLF6, SMG7, DPPA5, TIA1, PSME2, RNF212B, EIF5, ZNF219, S100A11, CCND3, USP48, MBD5, PTPN23, C1R,
BZW1, CNTNAP1, OCIAD1, SMIM30, ST13, ATN1, PDLIM2, UBE2F-SCLY, XPNPEP3, ARL3, UNC45A, MBD1, BUD31, MMP14, LNPK, MCFD2, WDR6, ITPRID2, ZNF587B, EPHA1, AP2S1, MLF2, CALCOCO1, EFTUD2, PFKFB2,
PEX12, INSIG2, EPS8, TMEM106C, OXA1L, IK, NKIRAS1, KRTAP3-1, NARS2, MCMBP, TINF2, QRSL1, MSL1, RNF25, RBM3, SP2, PNPLA8, INO80B, ZNF862, LTA4H, TTL, TAFA2, MRPL52, ORMDL3, IRAK4,
TPM1, SLC44A4, MTIF2, SRCIN1, USP53, TMEM67, CCT6A, AVEN, M6PR, GLP2R, HMGA2, EXOC3L4, EDRF1, COQ8B, TARBP2, TP53BP1, RBPMS, TBC1D23, TMIGD1, RNF43, HLA-DMA, PGBD4, ZFYVE28, NR1D1, CACNA1A,
MRPL33, RAG1, BMS1, RTN4IP1, CCR10, FBXO41, IST1, RNF31, APLP1, LRFN3, MAP3K12, TUBB4B, SLC61A1, MBD6, NUDCD3, SUGP2, USH1C, CAV1, GON7, RPS18, TEFM, METTL16, EIF3D, BDNF, NT5DC2,
FBXO24, PTPRO, ATL2, DCTPP1, GABPB2, PARP14, VANGL1, HTRA2, RPL26L1, SUB1, SEC31A, PPCDC, SHOC2, DNAJC25, FCRLA, TTC24, MZF1, RBM7, EBNA1BP2, MAML3, IFT88, ABCC5, TMEM238L, ANO2, RNF13,
ZFYVE16, PRSS2, ANAPC5, RHBDF1, TSPAN4, LSR, TPP1, RPA3, LEKR1, HOMER2, ZNF451, LETMD1, UACA, ZNF639, RIC8B, RAPGEF3, C11orf98, CALM3, NDUFA2, FASTKD4, GIN1, RGL2, SLC7A7, MRPS35, MIDEAS,
CAPZA2, CIAO2A, CD9, RBM19, SYT5, SOD2, ANTXR2, NIF3L1, TOMM7, THAP5, ABHD2, KLHL28, AUP1, SQSTM1, ZNF462, VIPR1, MPI, ULK1, ORMDL2, CHAC1, NAMPT, EML4, PIM1, ANO6, USP15,
NLGN1, CHP1, KLRG1, NR1H3, CDC37, SARNP, PHF19, HTT, RNF26, IFT56, TP53I3, CLDN7, NQO2, IVD, SP1, AK1, GDF11, SCARB1, UQCRC2, GFM2, TIPIN, CHCHD5, SNX1, ALG5, PPP1R12A,
CPSF7, GDF15, KIF18A, ACTR3C, SRP68, CHMP2B, SLC3A2, TRIOBP, RBM6, DNAAF19, DDIT3, IKZF5, SLAIN2, UBE2K, LETM1, PAX3, ARFGEF2, STAU2, SLC25A37, PMEL, KALRN, GALE, C11orf71, RALY, SDSL,
YOD1, ZBTB37, PCED1A, ZNF442, TARS1, GPRC5B, PPIB, EMC7, RNF121, RBFOX2, ASTN2, MGAT1, LSM1, WARS1, PHAF1, VPS33B, SETDB2, TMEM135, PPFIA3, EIF2S1, FRS2, GARIN5A, TTYH3, DAND5, NUP88,
PFKM, SMU1, PNPO, SLC39A8, USP8, WDR12, AGTRAP, MTMR4, LRRC49, KRT8, PITRM1, PIH1D1, FAM221B, SHMT2, YAP1, NAT9, KIF9, TMTC2, ZNF546, NEURL4, NSA2, MEST, ABRACL, DNAJB9, PLEC,
METTL15, PTPA, LDLR, PDCD11, MTPN, PAK6, SIX5, RPRD2, ZGRF1, CNOT12, AP3S2, ST3GAL3, RAB5B, TFAP2A, RBCK1, EXD1, COPS7A, ZHX2, GFAP, PPP1R3F, SLC7A8, PODNL1, FEM1A, EXOSC8, BRD2,
TOMM40, CACNB3, PUS7L, RAMAC, RPL7L1, MRPL42, ARMC6, ABCF2, TMEM253, PPIL3, SON, ATP5F1B, RPL37, TTC33, NPAS1, INO80B-WBP1, NIPSNAP2, NKD2, ADHFE1, MYO15B, ELAC2, TNS2, COX5B, RSL24D1, CNOT4,
IFT74, CNN3, YIPF3, GRHL2, TOGARAM1, RAB29, HOXB3, VEZT, EIF2B1, COX18, CASP6, IQCB1, EGR1, ADCK5, FAM187A, DRC1, SEC23IP, BNIP1, ATP6V1D, ACTR3, FAM13A, PLXNB1, HDAC7, CSKMT, PPIP5K2,
SLC12A6, CHMP2A, CCDC86, ZNF23, GAPDH, AGPAT3, MB
